# positive regulation of bone mineralization involved in bone maturation

Organism: Rattus norvegicus
Source: Gene Ontology annotations
Aspect: biological process
Evidence codes: IEA electronic annotation; ISO sequence orthology

Any process that activates or increases the frequency, rate or extent of bone mineralization involved in bone maturation.

Genes annotated directly (3):
- Actn3 (actinin alpha 3): involved in, IEA; ISO
- Asxl2 (ASXL transcriptional regulator 2): acts upstream of or within, ISO
- Bmp2 (bone morphogenetic protein 2): involved in, ISO

Identifier: GO:1900159
Synonyms: up regulation of bone mineralization involved in bone maturation; up-regulation of bone mineralization involved in bone maturation; upregulation of bone mineralization involved in bone maturation
Parent terms: is a positive regulation of bone mineralization
Regulates: positively regulates bone mineralization involved in bone maturation
